Organism: Drosophila melanogaster
Source: FlyBase phenotype annotations (phenotypic class, or the anatomical structure affected)

Genes whose perturbation gives this phenotype (1):
- mam (mastermind): mam<k1514> PMID:17220884

Phenotype: antennal lobe glomerulus DC1
Dorso-central glomerulus of the adult antennal lobe. It lies ventral to glomerulus D and dorsolateral to glomerulus DM2.
Identifier: FBbt:00003961
Synonyms: antennal glomerulus DC1
Parent terms: is a adult olfactory antennal lobe glomerulus
